Organism: Homo sapiens
Source: Harmonizome dataset Klijn et al., Nat. Biotechnol., 2015 Cell Line Gene CNV Profiles
Set type: cell line
Association: gene-cell line associations by copy number variation of gene across cell lines
Measurement: copy number variation by microarray

High copy number (1637):
OR4A47, LOC646813, CPLANE2, CPXCR1, SPOCK1, HAVCR1P1, ZNF726, LOC100505851, ZNF254, MZB1, DNAJC18, PAIP2, SLC23A1, PROB1, SPATA24, LYSMD4, MEF2A, ECSCR, STING1, ARHGEF19, MIR640, GATAD2A, YIPF5, SNHG4, MATR3,
SNORA74A, CXXC5, PCDHA9, PCDHA6, PCDHA8, PCDHA7, PCDHA5, PCDHA4, PCDHB1, UBE2D2, RNU1-1, PCDHA10, PCDHA3, NECAP2, CROCCP3, PCDHAC2, PCDHAC1, PCDHA13, PCDHA12, PCDHA2, PCDHA1, PCDHA11, LOC440570, NBPF1, MST1P2,
RNU1-3, FAM231A, CROCCP2, FAM231B, PAGE2, PAGE2B, VCF2, MTRNR2L10, PAGE5, ALAS2, APEX2, PCDHB8, PCDHB6, PCDHB5, PFKFB1, PCDHB17P, PCDHB7, PCDHB13, PCDHB16, PCDHB18P, PCDHB19P, PCDHB9, PCDHB14, PCDHB12, PCDHB11,
PCDHB10, PCDHB2, PCDHB3, PCDHB4, FBXO42, NRG2, KCTD16, PCDHB15, HARS2, DND1, MIR3655, HARS1, WDR55, NDUFA2, TMCO6, IK, ZMAT2, VTRNA1-2, LINC01102, LOC100287010, VTRNA1-3, VTRNA1-1, CD14, RNU1-2, ESPNP,
MST1L, FAM231C, RNU1-4, EPHA2, DNAH6, HMHB1, BOLA3-DT, TRO, MIR3675, HK2, TET3, BOLA3, MTHFD2, MOB1A, TPRKB, POLE4, NAT8, NAT8B, LOC90784, ALMS1P1, DUSP11, CD8A, RMND5A, STAMBP, MIR4779,
SNORD94, IMMT, PTCD3, MRPL35, CD8B, SUGP1, POLR1A, C2orf78, FUNDC2P2, SUCLG1, PPP1R2B, FHAD1, NPY6RP, MS4A15, HNRNPA0, MAU2, KLHL3, MIR874, LRRTM1, GANAB, C11ORF48, INTS5, CSKMT, UQCC3, UBXN1,
SNORA57, MYOT, SUGP2, SPATA21, SZRD1, TUT1, B3GAT3, ROM1, MTA2, EML3, TSSK6, NDUFA13, LINC01104, PAGE3, LINC01114, SRA1, PANTR1, TMEM51, LOC100507201, EIF4EBP3, APBB3, MRPL34, DDA1, GTPBP3, ANO8,
PLVAP, SLC35A4, EIF2AK3, USE1, NR2F6, OCEL1, ABHD8, MIR5000, ANKLE1, BABAM1, REEP1, USHBP1, RNF103-CHMP3, PSD2, TM6SF2, CHMP3, RNF103, KDM3A, BST2, YJEFN3, CILP2, MVB12A, TRABD2A, LOC283194, MYO9B,
CD5, VPS37C, SPMIP9, ANAPC1P1, FOXI3, REG1A, REG1CP, REG3A, TIMD4, MIR4425, REG3G, SAXO4, SDHAF2, SNORA11, ITIH6, MAGED2, REG1B, PKD2L2, CHERP, LPAR2, GMIP, PBX4, SLC35E1, TMEM51-AS1, SYCE2,
MIR5695, MIR4264, LRRC10B, MIR4488, AHNAK, DDI2, PLEKHM2, EEF1G, SLC25A34, TMEM82, KLF1, DNASE2, GCDH, CTNNA1, LRRTM2, PLGLB1, RGPD1, SNAR-H, TGOLN2, PCDH12, DELE1, MPEG1, DTX4, ANKHD1-EIF4EBP3, NRXN2,
EFHD2, NR2C2AP, RFXANK, BORCS8, BORCS8-MEF2B, CYSTM1, LOC1720, BRD8, PFDN1, ACTG2, IGIP, DGUOK, MEF2B, MAST1, KIF20A, CDC23, SEMA4F, ANKHD1, CDC25C, GFRA3, MALINC1, PURA, MPV17L2, PDE4C, RAB3A,
IFI30, ADAM19, NIPAL4, PIK3R2, TCN1, TMEM221, C19orf44, FAM53C, KDM3B, NME5, WNT8A, LOC100130172, FAM13B, NXNL1, MAST3, FARSA, DNM1P46, ARMC6, SLC25A42, ARHGAP26, LOC729080, HAVCR2, FGF1, TACR1, TMEM161A,
ARHGAP26-AS1, HAVCR1, STAB2, TRPT1, FERMT3, PPP1R14B, NUDT22, VEGFB, DNAJC4, PLCB3, FKBP2, STIP1, BAD, DDX11L10, TRMT112, KCNK4, CATSPERZ, PRDX5, ESRRA, GPR137, POU3F3, CCDC88B, RPS6KA4, MS4A18, HOMER3,
MS4A10, SLC15A3, DDX49, LOC285074, COLGALT1, GLYATL1, RNF14, LOC100287413, OOSP2, NR3C1, ATP13A1, LOC729966, DDB1, IQCN, CYB561A3, TKFC, TMEM138, CPSF7, TMEM216, PGA5, SOX30, VWCE, PGA3, PGA4, C5orf52,
NIBAN3, PGLS, MRPL16, STX3, OR10V2P, CBLIF, MIR3188, JUND, FBLIM1, SCGB1A1, CALR, RAD23A, HAPSTR1, UNC13A, RETSAT, RCOR2, CTRC, CDC42BPG, KAZN, MARK2, RAB3IL1, RNU6-45P, COX8A, OTUB1, NAA40,
GARIN6, FADS3, NCAN, RTBDN, EHD1, MEN1, PAWR, TCF7L1, FAM111B, FAM111A, GLYCAM1, EPS15L1, AFF3, RNASEH2A, PRDX2, MIR4303, SYT7, MIR4495, LACRT, DCD, SSRP1, CNOT12, HBEGF, OR4D9, SLC4A9,
PPP1R1A, KCNN1, SLC22A12, HAPLN4, HNRNPUL2-BSCL2, BSCL2, GNG3, HNRNPUL2, LRRN4CL, TTC9C, HAUS8, ARRDC2, SPRY4, MED26, SMIM7, ASRGL1, LINC00485, SCGB1D4, COMP, NMS, CLINT1, RPSA2, RASGRP2, ETF1, ATF1,
PYGM, SMYD1, FABP1, LSM11, CELA2B, CASP9, CELA2A, DNAJC16, AGMAT, EGR1, HSPA9, MACROD1, SNORD63, REEP2, THG1L, MS4A8, HSH2D, CD6, MIR4780, RAB8A, KRCC1, C2orf92, FLRT1, ACTR1B, ZAP70,
RPL18A, SNORA68, SLC5A5, KLHL26, TMSB10, PAH, C12orf42, KCMF1, SYT1, UPF1, EVA1A, SPEN-AS1, SPEN, GNPDA1, USP7, UQCRHL, MIR5684, JUNB, FADS2, HOOK2, LINC00301, HSPB7, RPLP0P2, CLCNKA, ZBTB17,
CYFIP2, SRARP, TMEM132A, THNSL2, GARIN3, PCDH1, MED7, ITK, TPM4, POU4F3, FNDC9, TMEM109, ARAP3, KLF2, RASAL3, LOC100132330, LOC100128979, ASCL1, MIR4436A, RPIA, ANKRD36BP2, TMEM179B, NXF1, TAF6L, TMEM223,
AP1M1, FAM32A, JAK3, TLN2, ZNF728, MAP4K2, IL18RAP, MIR4772, ZNF730, IL18R1, NDFIP1, IL33R, STX5, ZBTB3, POLR2G, SLC27A1, GADD45GIP1, P2RX3, CCDC124, CALR3, SIN3B, OR10V1, DAND5, IGF1, NFIX,
OR4D10, OR4D11, GNLY, ELMOD3, USP39, SFTPB, C2orf68, OR4D6, SF1, LSM4, TPM1, SPINDOC, CPAMD8, SCGB1D1, SLC22A6, BEST1, SCGB2A1, SCGB1D2, SCGB2A2, LYL1, MIR5197, CRTC1, ISYNA1, MAP1S, SSBP4,
GLYATL2, FTH1, LOC399900, TRMT1, GLYAT, E2F7, ZP1, PRPF19, LOC441601, FCHO1, INCENP, CAPG, LOC727803, CCDC86, PTGDR2, ZNF826P, CREG2, TMEM131, PGPEP1, MIR3162, PATL1, OSBP, IL12RB1, CA12, RBM27,
CIB3, MIR1237, PLGLB2, LOC730268, RGPD2, GNL3L, FGD1, PDE1B, APLNR, MIR1252, MS4A3, MIR3189, TMEM182, SLC67A2, TMPRSS12, TBC1D8, GDF15, OR9I1, OR6Q1, LRRC25, CHRNB4, TSR2, CHRM1, TMEM38A, GGCX,
PDCL3, TMEM150A, VAMP5, VAMP8, RNF181, LARS1, NWD1, RXYLT1, COPE, CRLF1, PPM1H, UBA52, REX1BD, KXD1, MS4A4A, TMEM59L, LYG2, MIR190A, SLC22A11, MS4A6A, MS4A4E, NDUFS3, FAM180B, C1QTNF4, MTCH2,
KBTBD4, PTPMT1, LYG1, EIF5B, TXNDC9, GET3, LOC100653200, SH2D6, APH1B, MRPL30, COX5B, SLC9A4, CRACDL, ANKRD36B, BEST2, LOC100506123, RFX8, B3GNT3, LOC440292, NPAS2, DAGLA, REV1, SH2D7, MS4A13, SLC9A2,
MS4A12, EMP2, AKAP8L, WIZ, MIR1470, AKAP8, CYP4F2, F2RL3, MAT2A, LOC100630918, CARHSP1, RPL31, PMM2, LOC645752, TMEM186, ZFP91, LPXN, ZFP91-CNTF, RNU2-1, WDR74, RNU2-2, MS4A6E, IL36R, OR10Q1, OR10W1,
MS4A2, TBC1D2B, UCA1, CIB2, SART1, FAM131C, LACTB, COA5, UNC50, RPS27L, RAB8B, ALDH1L2, NOPCHAP1, WASHC4, LOC91450, TSGA10IP, SLC41A2, RNU6-36P, OR1S1, OR1S2, OR9Q2, OR9Q1, MEGF11, OR10H1, GCFC2,
ATG2A, EIF1AD, LOC145837, LRP4-AS1, PHF21A, SNHG1, SNORD30, SNORD31, SLC3A2, SNORD22, SNORD25, SNORD27, SNORD26, SNORD29, SNORD28, ELL, LRP4, PPP1R12A, HMG20A, CKAP5, FKBP8, NAV3, MIR1251, RMST, CST6,
BANF1, CATSPER1, F2, MUC16, MIR135A2, PACSIN3, ARFGAP2, NUAK1, LRRC55, IDH3A, MIR4311, CNTF, SNORD67, MIR5582, TMEM258, FEN1, FADS1, MIR611, MIR1908, MYRF, NCKAP1L, LGALS12, SLC43A3, GDF1, SLC22A10,
CERS1, PEAK1, ANO4, RNU6-19P, HACD3, INTS14, TESPA1, FAHD2B, MINAR1, APPL2, CRY2, SLC22A8, CIAO2A, AMHR2, PCBP2, PRR13, MAP3K12, SLC24A1, LOC100652999, TARBP2, NPFF, OR4C13, OR4C12, MIR192, MIR194-2,
PEX16, FREY1, INSL3, BRD4, LOC440040, NACC1, LARGE2, MAPK8IP1, UBAP1L, EPHX3, MRPL19, USP3-AS1, FBXL22, MGC15885, LOC374890, RNF149, SNORD89, MIR5696, CNOT11, HERC1, GOLGA2P9, DPP8, PRG3, ZNF492, MGAT4A,
IER2, LOC100506286, STX10, SP1, SLC6A5, MS4A1, ZNF99, PRG2, MON2, PLAC8L1, KBTBD13, PAQR5, MS4A5, RASL12, SLC51B, FOXRED1, CSTPP1, RAPSN, CELF1, ZNF729, MICAL3, RPUSD4, B3GAT1, CTSH, VWA3B,
HDGFL3, MTFMT, MITD1, TM6SF1, PLAAT4, VEZT, MIR331, FGD4, USP3, MIR648, LOC646938, ADAMTS7, RTN3, OR4S1, ANP32A-IT1, MIR4312, ATAD5, USP15, GAL3ST3, ZFTA, LINC01465, AGBL2, EWSAT1, IL1R1, ANP32A,
OR5B2, OR5B12, GPHA2, PPP2R5B, OR5B21, TIRAP, OR10H2, LOC100507521, MYRF-AS1, LOC100129473, OR10H3, CNGA3, LOC145694, KIF23, RPLP1, CKAP4, C11orf68, DRAP1, DAPK2, SRPRA, MIRLET7I, MS4A7, MS4A14, MAP4K4, OR5AK4P,
ZNF408, PDCD7, DGKZ, MIR4688, MDK, OR10H5, CLPX, CYP4F24P, SLC39A13, NOX5, INPP4A, CHRM4, DCPS, PSMC3, SPI1, MIR4487, HOMER2, MADD, SIRAL1, WHAMM, YARS2, DDB2, NR1H3, ACP2, MIR4515,
RAMAC, C15orf40, BTBD1, SPESP1, MIR3685, STARD5, MYBPC3, CAPRIN2, LINC00941, OR4C45, OR4C3, IPO8, CILP, LINGO1, IGDCC4, ADAP2, GLB1L2, PLAAT5, SNX1, PCLAF, CORO2B, OR5B17, PEX26, PRMT3, LOC253044,
SLC22A25, SLC22A24, PGLYRP2, BNC1, AMBRA1, HTATIP2, CHRNA3, PPIB, OR4A15, SNX22, CREB3L1, ZNF98, MORF4L1, SLC35C1, OTOGL, TMX2, TMX2-CTNND1, CTNND1, SELENOH, BTBD18, PLAAT3, ZDHHC5, MED19, PLAAT2, ARHGAP1,
YPEL4, SUZ12P1, DIS3L, CLP1, FNBP4, NUP160, IL16, LOC100506076, CHRNA5, TEFM, GTSF1, PSMA4, HYKK, ZNF724, LINC00597, LOC283692, POM121L1P, GGTLC2, CRLF3, MIR9-3, AP3B2, IGDCC3, OR5A2, OR5AN1, MIR9-3HG,
LOC283693, TSGA10, OR5A1, IREB2, MIR4733, BCR, C12orf75, LOC400590, LINC02716, LOC338963, RNU5B-1, PARP16, RNU5A-1, SMTNL1, FSD2, SCARNA15, SNHG21, IL1R2, MIR130A, UBE2L6, C2orf15, LIPT1, ATF7IP2, CSNK1G1, LOC442028,
TEKT4, GSEC, CYP4F11, OR5B3, ATG13, NAALADL1, SNX15, ARL2-SNX15, SAC3D1, OR5AK2, RASGRF1, ANKRD36, TBC1D21, ZNF91, LINC01127, CLCNKB, ACSBG1, GLCE, MIR184, DNM1L, OR4B1, OR4C46, HARBI1, OR4C15, PKP2,
LOC729911, RTN4RL2, SLC43A1, LINC00905, MIR3160-1, MIR3160-2, CD276, PTPRJ, SERPING1, SLC22A9, OR4X2, OR4X1, POLG, FLJ41941, INSYN1, SPACA3, PKNOX2, OR4A16, LINC00661, LOXL1-AS1, LOXL1, ANKRD34C, ZNF257, ZNF676, LINC01311,
SLC25A1, RAB36, MIR4697, IGSF9B, CDCA5, VPS51, TM7SF2, ZNHIT2, FAU, ST3GAL4, LINC00593, TLE3, ZFPL1, MRPL49, CATSPERH, CEMIP, NEIL1, MIR631, COMMD4, ZNF70, TIMM10, PRMT2IP, RHCG, TBC1D29P, LRRC37BP1,
SH3GL1P2, OR4C16, MIR629, LINC01233, GSC2, TSSK2, ESS2, MAN2C1, RNF135, NPTN, NF1, REC114, LOC648691, PRAME, FLOT2, RAB11A, MESD, ATL3, OR5AR1, OR5M1, NEUROD4, GOLGA6D, GOLGA6C, DPRXP4, UNC45A,
LOC646021, HDDC3, OR5M10, OR5AP2, MAJIN, MAN2A2, ARL2, BATF2, CPEB1, IPO5P1, TMED3, DSCAML1, GOLGA2P10, LOC727751, RPS17, GOLGA6L9, GOLGA6L4, UBE2Q2P2, GOLGA6L10, TLNRD1, MIR4514, CHCHD10, C22orf15, MMP11, VPREB3,
LINC00528, SIN3A, ARNT2, BEND5, MIR422A, FBXW4P1, SCARNA14, TIPIN, ERMAP, ITGA11, SMARCB1, OR1I1, MAP2K1, CASP14, RGL4, MIR650, LOC100131131, NOTCH3, CROCC, DERL3, MIR549A, NCAPD3, LOC100507855, OR9G4, RCCD1,
JAM3, IMP3, PRC1, PRC1-AS1, FEM1B, GUSBP11, HMBS, OR4A5, DPAGT1, H2AX, SNX33, C2CD2L, HINFP, P3H1, ZNF691, CYP4F12, ABCG4, OR5M8, SVBP, OR5M11, GOSR1, OR5M9, OR5M3, OR8U3, CRABP1,
LOC100129924, SLC2A1-DT, SLC2A1, C1orf50, FOLH1, NTM, SYVN1, ACP5, BICD1, SNUPN, TMC3, VPS11, DNAJA4, MEX3B, CRTC3, PTPN9, MIR3161, SLC25A18, ADA2, TSPAN3, ABHD15, SMAD3, CTNNA2, ANPEP, CYP4F22,
AP3S2, TP53I13, GIT1, TRIM51HP, CLDN19, VPS33B, SMAD6, SKIC8, ZNF280A, HDHD5-AS1, HYOU1, ADAMTS7P1, MESP2, MIR3198-1, ZNF90, SLC22A20P, POLA2, IL17RA, HDHD5, MESP1, ZNF675, ANKRD20A8P, SH3GL3, WDR93, ZNF682,
DHRS13, MUCL1, TMEM121B, KIF7, IGLL5, PEX11A, PLIN1, IGLC1, KIRREL3, OR9K2, VPS26B, MIR4732, MIR451B, MIR451A, MIR144, ARPIN-AP3S2, B3GAT1-DT, CAPN1, IQCH, ERAL1, FES, SNORD16, SNAPC5, RPL4, SNORD18A,
SNORD18C, SNORD18B, ZWILCH, MIR4512, ATP6V1E1, CECR3, FANCI, LCTL, LOC728975, SPDYC, SLC37A4, ARIH1, TRIM48, OR9G1, OR9G9, TMEM98, GRIK4, NLRX1, CIMAP1C, DNM1P35, ZNF253, TAOK1, SYDE1, HACL2, ZNF506,
LINC00663, MIR4313, OR10H4, THYN1, GOLGA2P11, NHERF4, LOC388882, HCN4, RSPH14, ZFAND6, DGCR2, GLB1L3, ACAD8, IRAG2, LOC645177, BCAT1, LINC02909, MIR3656, TRAPPC4, BCL2A1, CLTCL1, RPS25, LOC100130507, CYP4F8, PARP6,
ZNF93, CLN6, CALML4, LINC00900, LOC100507079, RPL23AP64, YBX1, SF3B2, CENATAC, C2CD4B, CFAP161, CPD, CECR2, TRIM51G, ST20-AS1, OR8J1, OR8U9, OR8U8, OR8U1, OR8K3, OR8H1, LOC100128239, OR8K1, LOC441728, CYP4F3,
OR2Z1, PHF12, ZDHHC8BP, SV2B, ACTL9, UACA, ZNF101, SPATA19, ZNF626, CSPG4, OR5T3, OR5T2, OR5T1, DRICH1, RCN2, CT62, ZNF681, IQCH-AS1, RELA, SIPA1, MIR4489, PCNX3, MIR4690, ARPIN, MIR5094,
MIR5009, ZNF280B, ANKK1, TIGD3, DPF2, CDC42EP2, SLCO3A1, ZNF208, GNAZ, TRIM49B, BID, LINC00664, ZNF429, SEZ6, UBE2Q2, CECR7, EFL1, PCSK7, AAGAB, GALNT17, PKM, ACAN, BLMH, OR5D13, TICRR,
PACS1, CDC45, C22orf39, UFD1, MRPL40, ZNF763, ZNF878, ZNF433, ZNF844, ZNF625, ZNF700, RRBP1, ZNF625-ZNF20, ZNF136, HAPLN3, CEP164, CLDN5, LOC100130579, ZNF20, ZNF69, OR5D14, DGCR11, LINC00927, FCHSD1, LOC100287160,
SLC25A45, OR5D18, OR5L1, OR5L2, OR5D16, NR2E3, EVI2A, MFGE8, OR5J2, OR8K5, LINC00928, ABHD2, RLBP1, OR8J3, OR8H3, DGCR5, EVI2B, DRC12, SAXO2, FURIN, ADPGK, GRAMD2A, FBXO22-AS1, FBXO22, ETFRF1, C15orf61,
OMG, LOC100507468, DNAI7, DGCR6, PRODH, BBS4, PIPOX, MYO18A, BCL2L13, HIRA, MAP3K11, HIGD2B, MIR630, GOLGA6B, LOC646670, MTHFS, ST20, MIR4511, DENND4A, FOSL1, SCYL1, PPIH, FRMD8, IGLL1, LOC100507472,
ZNF710, ST20-MTHFS, MALAT1, CHSY1, MIR193A, ADPGK-AS1, AUTS2, LTBP3, MAP2K5, ZNRD2-DT, ZNRD2, FAM89B, EHBP1L1, PIAS1, ALDH1A3, TAGLN, DRD2, FAM178B, TRIM64C, NTM-AS1, ZNF44, SLC37A2, CELF6, NEO1, FLJ45832,
ZNF788P, MBD3L1, TMEM202, HEXA-AS1, HEXA, SNRPA1, CTSW, PSTPIP1, ZNF558, LOC100652768, SIDT2, SELENOS, ZNF85, GAB4, FIBP, CES5AP1, MIR3174, ZNF43, ZNF493, MIR4771-1, FAM174B, TMIGD1, MUS81, EFEMP2, CFL1,
KCNK7, PCSK6, MCAM, CD248, NRG4, LOC100287576, NEAT1, GRIN2A, FAH, MIR612, ZBTB16, HEPACAM, THSD4, LOC100652743, RNF214, BACE1-AS, BACE1, ZNF14, ROBO3, ROBO4, RNU6-1, SKOR1, TRIM51, LOC100507561, OPCML,
GGTLC1, OR5I1, OR5W2, MIR4435-1, MIR4714, IQGAP1, OR5AS1, OR5F1, OR8I2, OR7E5P, OR10AG1, OR8H2, MIR4725, MIR365B, LRRC49, ZNF709, HNRNPA1P10, ZNF627, C17orf75, HEPN1, ZNF486, FOXR1, TTC12, IDH2, ZNF833P,
UPK2, RNF26, KIRREL3-AS2, ZNF823, CYTOR, KLC2, RAB1B, TMEM266, LOC729305, BLM, MIR3914-1, MIR3914-2, CCDC85B, MIR4301, SYNDIG1, ZNF737, FAM222B, LRRK1, TMEM218, ZNF714, ZNF430, LOC641367, ZNF100, GDPGP1, C1QTNF5,
MFRP, NGRN, IGF1R, ADAMTS17, CIB1, SPATA41, SEMA4B, KRAS, LINC02873, LOC729173, ZNF738, TTLL13, PAFAH1B2, FXYD2, ZNF491, ZNF440, ZNF441, ZNF439, DPY19L2, CBL, MIR4523, STAG3L3, LOC100093631, TRIM74, NCF1B,
NSUN5P2, LARP6, GTF2IRD2P1, TECTA, POM121, ZNF563, MIR3167, KIRREL3-AS3, MIR4492, ZNF799, ZNF442, ZNF708, CALN1, MIR632, MIR3713, CNIH2, POTEH, LOC100508046, LOC400879, OR11H1, ST8SIA2, SLC24A3, TBCEL, PSMD11, TMPRSS13,
NSUN5, ZNF443, SCAPER, YIF1A, NECTIN1, TMEM151A, LETR1, CHST10, SENP8, FAM169BP, RCC1L

Gene list: NCI-H727
disease: carcinoid (Cell Line Ontology, CLO_0008111)
